Gene set: Transcription
Species: Homo sapiens
Database: Enrichr library BioPlanet 2019
Set type: genes taking part in a curated pathway
Resource: https://tripod.nih.gov/bioplanet/

Genes (181):
ALYREF, BDP1, BRF1, BRF2, CAVIN1, CBX3, CCNH, CCNT1, CCNT2, CDC40, CDK7, CDK9, CLP1, CPSF1, CPSF2, CPSF3, CPSF7, CSTF1, CSTF2, CSTF3, CTDP1, DHX38, EHMT2, ELL, ELOA,
ELOB, ELOC, ERCC2, ERCC3, ERCC6, GTF2A1, GTF2A2, GTF2B, GTF2E1, GTF2E2, GTF2F1, GTF2F2, GTF2H1, GTF2H2, GTF2H3, GTF2H4, GTF3A, GTF3C1, GTF3C2, GTF3C3, GTF3C4, GTF3C5, H2AB1, H2AC14, H2AC18,
H2AC20, H2AC4, H2AC6, H2AC7, H2AX, H2AZ1, H2BC1, H2BC11, H2BC12, H2BC12L, H2BC13, H2BC14, H2BC15, H2BC17, H2BC21, H2BC26, H2BC3, H2BC4, H2BC5, H2BC9, H3-3A, H3C1, H3C15, H4C1, KAT2B,
LSM10, LSM11, LZTS1, MAGOH, MAPK3, MBD2, MNAT1, MTERF1, NCBP1, NCBP2, NELFA, NELFB, NELFCD, NELFE, NFIA, NFIB, NFIC, NFIX, NFX1, NUDT21, PABPN1, PAPOLA, PCF11, POLR1A, POLR1B,
POLR1C, POLR1D, POLR2A, POLR2B, POLR2C, POLR2D, POLR2E, POLR2F, POLR2G, POLR2H, POLR2I, POLR2J, POLR2K, POLR2L, POLR3A, POLR3B, POLR3C, POLR3D, POLR3E, POLR3F, POLR3G, POLR3GL, POLR3H, POLR3K, POLRMT,
POU2F1, RBM8A, RNGTT, RNMT, RNPS1, RRN3, SLBP, SNAPC1, SNAPC2, SNAPC3, SNAPC4, SNAPC5, SNRPB, SNRPD3, SNRPE, SNRPF, SNRPG, SRRM1, SRSF1, SRSF11, SRSF2, SRSF3, SRSF4, SRSF5, SRSF6,
SRSF7, SRSF9, SSB, SSRP1, SUPT16H, SUPT4H1, SUPT5H, TAF1, TAF10, TAF11, TAF12, TAF13, TAF1A, TAF1B, TAF1C, TAF4, TAF4B, TAF5, TAF6, TAF9, TBP, TCEA1, TFAM, TFB2M, TTF1,
U2AF1, U2AF2, UBTF, UPF3B, ZNF143, ZNF473
